# multiple system atrophy

Organism: Xenopus laevis
Source: Alliance of Genome Resources disease annotations
Evidence codes: IEA electronic annotation

A syndrome complex composed of three conditions which represent clinical variants of the same disease process: STRIATONIGRAL DEGENERATION; SHY-DRAGER SYNDROME; and the sporadic form of OLIVOPONTOCEREBELLAR ATROPHIES. Clinical features include autonomic, cerebellar, and basal ganglia dysfunction. Pathologic examination reveals atrophy of the basal ganglia, cerebellum, pons, and medulla, with prominent loss of autonomic neurons in the brain stem and spinal cord. (From Adams et al., Principles of Neurology, 6th ed, p1076; Baillieres Clin Neurol 1997 Apr;6(1):187-204; Med Clin North Am 1999 Mar;83(2):381-92)

Associated genes (12):
- coq2.L (coenzyme Q2 4-hydroxybenzoate polyprenyltransferase L homeolog): implicated via orthology, IEA based on COQ2 (Hsa)
- ambra1.S (autophagy/beclin-1 regulator 1 S homeolog): marker via orthology, IEA based on AMBRA1 (Hsa)
- ambra1.L (autophagy/beclin-1 regulator 1 L homeolog): marker via orthology, IEA based on AMBRA1 (Hsa)
- slc1a1.L (solute carrier family 1 (neuronal/epithelial high affinity glutamate transporter, system Xag), member 1 L homeolog): marker via orthology, IEA based on SLC1A1 (Hsa)
- fas.S (Fas cell surface death receptor S homeolog): marker via orthology, IEA based on FAS (Hsa)
- igf2.L (insulin like growth factor 2 L homeolog): marker via orthology, IEA based on IGF2 (Hsa)
- slc1a1.S (solute carrier family 1 (neuronal/epithelial high affinity glutamate transporter, system Xag), member 1 S homeolog): marker via orthology, IEA based on SLC1A1 (Hsa)
- snca.S (synuclein alpha S homeolog): implicated via orthology, IEA based on SNCA (Hsa)
- igf2.S (insulin like growth factor 2 S homeolog): marker via orthology, IEA based on IGF2 (Hsa)
- snca.L (synuclein alpha L homeolog): implicated via orthology, IEA based on SNCA (Hsa)
- slc6a6.S (solute carrier family 6 member 6 S homeolog): marker via orthology, IEA based on SLC6A6 (Hsa)
- slc6a6.L (solute carrier family 6 member 6 L homeolog): marker via orthology, IEA based on SLC6A6 (Hsa)

Further genes annotated to more specific terms (15):
aptx.L, atp2b3.L, atp2b3.S, atxn1.L, atxn1.S, atxn2.L, atxn2.S, atxn7.L, atxn7.S, nup62.L, pde10a.L, pde10a.S, tbp.L, tbp.S, vac14.L

Identifier: DOID:4752
Synonyms: multiple system atrophies; multiple system atrophy syndrome; multisystem atrophies; multisystem atrophy; multisystemic atrophy
Parent terms: is a synucleinopathy; is a neurodegenerative disease; is a syndrome; is a movement disease; is a basal ganglia disease; is a Primary Dysautonomias
Child terms with annotated genes: striatal degeneration 2 (2); olivopontocerebellar atrophy (11); striatonigral degeneration (2)
